Compounds and their targets, DrugCentral
Organism: Rattus norvegicus
Each line gives the genes, then the name.

Fdps (pIC50 5.77; enzyme) -> alendronic acid
Ffar3 (pEC50 5.3; gpcr) -> sodium propionate
Fkbp1a (inhibitor; pIC50 8.22; enzyme) -> pimecrolimus
Ggt1 (pKi 4.3; enzyme); Slc7a10 (pIC50 5.02; unclassified); Slc1a5 (pIC50 4.24; transporter) -> serine
Ghsr (agonist; pKi 9.3; gpcr) -> pralmorelin
Glp1r (agonist; pEC50 7.7; gpcr) -> albiglutide
Glp1r (pIC50 9.85; gpcr) -> exenatide
Glp2r (pEC50 10.1; gpcr) -> teduglutide
Glra1 (pKi 7.92; ion channel) -> strychnine
Gnrhr (agonist; pKi 8.8; gpcr) -> triptorelin
Gnrhr (antagonist; pIC50 9.48; gpcr) -> relugolix
Gnrhr (pIC50 8.7; gpcr); Lhcgr (pKi 8.9; gpcr) -> gonadorelin
Gnrhr (pIC50 9.3; gpcr) -> leuprorelin
Gnrhr (pKi 5.36; gpcr) -> elagolix
Gpr35 (pEC50 6.01; gpcr) -> cromoglicic acid
Grin1 (pIC50 4.76; ion channel) -> proline
Grin2c (pKi 6.15; ion channel) -> memantine
Grm4 (pEC50 5.4; gpcr); Grm6 (pEC50 5.57; gpcr) -> dexfosfoserine
Grm5 (allosteric modulator; pKi 4.35; gpcr) -> cinacalcet
Gucy1b1 (activator; pEC50 6; enzyme) -> vericiguat
Gucy2c (agonist; pKi 8.38; enzyme) -> linaclotide
Hcar2 (pKi 7.48; gpcr) -> nicotinic acid
Hmgcr (pIC50 4.98; enzyme) -> pitavastatin
Hmgcr (pIC50 8.37; enzyme) -> simvastatin
Hmgcr (pIC50 8.38; enzyme); Slc22a6 (pKi 4.28; transporter) -> pravastatin
Hmgcr (pIC50 8.42; enzyme) -> atorvastatin
Hmgcr (pIC50 8.55; enzyme) -> cerivastatin
Hmgcr (pIC50 8.68; enzyme) -> rosuvastatin
Hmgcr (pIC50 8.6; enzyme) -> fluvastatin
Hmox2 (pIC50 5.47; enzyme) -> clemizole
Hpd (pIC50 7.4; unclassified) -> nitisinone
Hrh1 (pEC50 5.35; gpcr); Hrh3 (pKi 8.2; gpcr); Hrh4 (pKi 7.2; gpcr) -> histamine
Hrh1 (pIC50 5.17; gpcr) -> procyclidine
Hrh1 (pIC50 6.79; gpcr) -> orphenadrine
Hrh1 (pIC50 8.24; gpcr) -> mepyramine
Hrh1 (pKi 6.46; gpcr) -> loratadine
Hrh1 (pKi 8.41; gpcr) -> azatadine
Hrh1 (pKi 8.7; gpcr) -> chlorphenamine
Hrh2 (antagonist; pKi 5.9; gpcr) -> cimetidine
Hrh2 (antagonist; pKi 6.2; gpcr) -> ranitidine
